ZNF250 (zinc finger protein 250)
Homo sapiens, ChEA3 tissue library, retina

Content: genes co-expressed with the factor in samples of this tissue

Co-expressed genes (300):
TUT4, ELF2, ADGRB3, SSBP2, RFX3, ZBTB37, PCF11, ZNF292, ATM, TMEM161B, N4BP2L2, MAP3K4, GTF2IRD2B, CEP162, SECISBP2, TTC21B, VPS8, TRDMT1, CHD7, CNTRL, N4BP2, ATAD2B, USP37, ADGRL2, ZBTB10,
CEP97, PCM1, NR2C2, C1QTNF3-AMACR, KANSL1L, AGO4, THSD7A, ZNF644, TTLL7, UBR5, ZNF518A, ZNF660, STRBP, RP11-1023L17.1, KANSL3, CROCCP3, ZNF484, LRIG2, ACVR2A, MEIS1, RBM12B, ZNF197, KDM5A, WDFY3, DCAF16,
SLCO5A1, PHIP, DENND4C, ZMYM2, NIPBL, NSD1, CENPC, QTMAN, VPS50, TRMT10B, PRDM13, ANKRD36B, ACVR2B, CSRNP3, RSBN1, PURG, AKT3, TRIM24, JAKMIP2, SRGAP3, SP4, FRYL, ANKRD20A2P, FAM184A, SHPRH,
RNF144A, ZNF678, MAPK8, MAGI1, PAPOLG, STOX2, SCYL3, P2RY1, RIPOR2, FNTA, SRSF12, REV1, GRIP1, POU2F1, RP11-213G2.3, SENP7, CREB1, TRIM33, CNOT2, AC125232.1, ERCC6L2, ANKRD36, TBL1XR1, FBXO38, RP3-403A15.5,
SNX13, SLC4A8, HEATR5B, CLASP2, SPICE1, RGS22, RBBP4, GON4L, KALRN, PEX1, ZMYM4, CLHC1, TAFA2, LFNG, ZDHHC21, BDP1, MED13L, LRCH3, MPHOSPH9, KIAA1958, NSUN6, ZNF141, STAG3, ZNF713, ARHGEF26,
CARF, TRIM13, ZNF638, PGAP1, PTPRG, AGO1, SKIDA1, ZNF704, KIDINS220, B3GALT2, PUM1, ADGRL3, DPY19L2, TTC23L, ZBTB40, REPS1, HFM1, TRIM71, DENND11, MON2, CPSF6, PTPN4, ANKRD26, RSF1, TAS2R4,
PTPRO, KCNMB4, GRIA4, ANGEL2, CLVS1, MATR3, ZNF767P, BBIP1, NBEA, EPC2, KIF27, HDAC4, CEP295, ANKRD36C, ZKSCAN7, LCORL, STXBP5L, MTHFD2L, ZNF608, BACH2, ICA1L, ZNF717, FBXW7, TET1, INO80D,
TNKS, SORCS1, ZFP62, GUSBP2, WDR27, ZNF623, CRB1, AMY2B, FAM117B, PHF20L1, LCOR, PMS1, CASD1, PHF14, CCDC180, HMBOX1, TOP2B, PTBP2, NAT8, NAA16, CCDC66, FUT9, NWD2, ZBTB44, CNTLN,
CNOT6L, CELSR3, PARD3, TET2, ANGPTL1, ERC2, UBN2, CPLANE1, RLF, ATF7IP, RORB, AGO3, TFDP2, USP47, TMTC2, MYO16, WDR19, ZEB2, PPIEL, ALMS1P1, ZSCAN21, RP4-777O23.3, ALG10B, RP11-33B1.1, C2CD5,
RUFY2, C9orf72, NSD3, RP11-295P9.13, FAM184B, PLXNC1, ZBTB11, KRIT1, NBPF12, HDAC9, CAND1, ZSWIM5, PTAR1, NKTR, FOXP2, P2RY12, YAF2, MED28, HACE1, CRACD, NEUROG2, ZNF789, CCNT2, CCDC88A, GUSBP9,
LRRN3, VPS54, BMS1P2, LGR4, RASGEF1B, SPAST, ZGRF1, BIRC6, ZNF140, GMEB1, NRXN1, ZNF84, ZKSCAN1, SUGT1, ZC3H12C, FBXO42, PTPRD, ZNF662, ZNF454, RANBP17, XRN1, KLHL24, KMT5B, TPTE2P1, CEP290,
ZNF385D, FZD3, PLEKHA1, KDM3B, ZFP37, ILDR2, GRIA1, PLPPR1, GPALPP1, TBC1D31, DMTF1, KAT6B, NRARP, IQCC, CAMK4, PCDH8, SP3, EMSY, KIAA1549, YTHDC2, ANKS1B, STAG1, BHLHE22, ARMC8, PDS5B
